# Heart defects congenital

Organism: Homo sapiens
Source: miEAA, MNDR precursor

microRNAs (28):
- hsa-let-7b
- hsa-let-7c
- hsa-let-7d
- hsa-mir-1-2
- hsa-mir-1180
- hsa-mir-1236
- hsa-mir-1247
- hsa-mir-1287
- hsa-mir-133a-1
- hsa-mir-133a-2
- hsa-mir-195
- hsa-mir-26a-1
- hsa-mir-26a-2
- hsa-mir-30b
- hsa-mir-511
- hsa-mir-545
- hsa-mir-582
- hsa-mir-589
- hsa-mir-600
- hsa-mir-611
- hsa-mir-619
- hsa-mir-627
- hsa-mir-635
- hsa-mir-641
- hsa-mir-654
- hsa-mir-662
- hsa-mir-769
- hsa-mir-935
